# chromatin assembly

Organism: Mus musculus
Source: miEAA, miRPathDB GO Biological process mature

microRNAs (3):
mmu-miR-1a-3p mmu-miR-206-3p mmu-miR-222-3p
